# ZNF124 (zinc finger protein 124)

Organism: Homo sapiens
Source: ChEA3 tissue library, lung
Content: genes co-expressed with the factor in samples of this tissue

Co-expressed genes (300):
ZNF562, PPIP5K2, AL023806.1, INTU, ZC3H11D, ZNF519, CLN5, LCLAT1, ZSCAN30, KIAA1328, SPATA6L, ZNF493, RGMA, CYP46A1, ZNF471, FAM228B, ERVW-1, CCDC169, PUS7L, ZNF37BP, SHPRH, MTRFR, AL136097.1, TBC1D32, MYLK3,
FBXO15, FSIP2, AP002962.1, ACSM2A, CFAP69, LDHAL6CP, FRK, CYB5R4, NOPCHAP1, KCNB1, CCDC125, MIPOL1, CCDC122, MAB21L3, GADL1, ASB3, APOL4, KPNA5, SULT1B1, UNC80, ACOT11, NXNL2, ATP9B, PCDHA4, TMEM212,
RP11-536C10.3, STK3, FAM241A, USP33, C4BPB, ADAMTSL3, IGFL4, DDHD1, HTN1, EYS, SPTLC3, DYNAP, PGM5P2, RDH16, ZNF480, EPPIN, OPHN1, TMEM182, ADAM32, POTEC, ODF2L, ZNF670-ZNF695, RP11-47I22.4, SRD5A1, L2HGDH,
TBC1D8B, B4GALNT2, EFCAB3, ABCC9, RP11-9J18.1, CYB5R5, PARP15, SLC22A25, TEX9, HELB, ATP10B, NEDD4, ZNF445, SLC2A5, PGBD2, BLOC1S6, RPAP2, ASPA, RP11-153M7.3, STK33, ALG11, CCDC144A, CECR7, RASEF, ORC4,
MYORG, RP11-526A4.1, HTRA4, UTS2B, GLIPR1L2, GSG1, CAPS2, SHC4, CYSLTR1, TECRL, FTO, REV3L, RP1-76C18.1, LINC02898, AC008072.1, FGF13, ZNF506, RP11-308D16.2, HTN3, RP11-10O17.1, RP11-749H20.3, FAM47E, TTC7B, MGAT4C, WTIP,
LRRTM4, CYP3A5, DPY19L2P2, FER, TMEM45A, WDPCP, CCDC30, INO80C, C4orf36, UGT8, TTC34, NAALADL2, ANKRD20A3P, CRYBB2P1, RP11-402K9.1, ZNF780A, RPS6KA5, PACRGL, SPINK9, CHP2, OR4A14P, ZNF429, RP11-307A17.2, REXO1L1P, RP11-484L7.2,
MCF2L2, SLC35E3, ASTN2, CFAP54, CHST12, SCART1, PRDM7, RP11-192H23.4, EFCAB6, AGO3, HERC2P5, ZDHHC15, KLHL33, HERC2P8, REDIC1, KIR3DX1, UNC13C, MED9, TPH2, C2CD3, C15orf40, SCD5, ANKRD20A8P, ZNF793, RP11-74M13.4,
TIGD1, PATE4, GNRHR2, XKR9, TEX35, AC073333.1, ADH4, ZKSCAN3, CCDC90B, CES3, CTD-2554C21.2, TBCK, METTL21A, NFX1, NEGR1, SPP2, TCAF2, TCTN1, CT476828.21, CT476828.5, SLC38A9, SFT2D2, FOXD4L5, GYG2P1, AKR1B15,
SLCO1A2, SHISA9, ZNF788P, CACNB4, DELEC1, RP5-1063M23.3, ATXN3, CCDC144BP, MTAP, BBS5, TRIM73, DUX4L19, MROH7, FAM221A, HLA-L, SKINT1L, ACSM2B, SERPINA10, DUX4L26, ZNF280D, RGSL1, CT476828.20, XKR4, PDE12, TBC1D29P,
AC008565.1, EPB41L4A, RP5-1000K24.2, SLC14A2, KATNAL2, GTF2IP13, ABCA9, KLF8, GK5, FGGY, MTO1, ASB4, SULT1C5P, PEAK1, THUMPD1, COL28A1, RP11-203I2.2, MORC4, PDE6A, FERRY3, NIBAN3, TTL, LRTM3, ACSF3, CYP4F8,
CCDC148, RP11-432M8.5, ROCK1P1, DNTTIP2, GALR1, DNM1P51, OPRM1, ZNF667, CFAP92, DNAH8, OR11A1, RP11-726G1.1, UGGT2, ANKRD36BP2, RP1L1, NAPG, TOR1AIP2, RP11-646I6.3, FAM135B, USH2A, CDC27P1, ALPK1, PDZD9, ABRAXAS1, TPTEP1,
NANOG, MTARC1, CPN2, ZNF675, USP17L11, FAM120C, MTCO1P1, SZT2, STARD8, POTEI, RP11-455G16.1, TOGARAM2, ZNF549, RPL3L, ANKLE1, AC009299.4, RYR3, TCP10L3, TRPM1, PCSK5, ABHD12B, NME7, GOLGA8F, SCRN3, GABRG3
